# SREBF2 (sterol regulatory element binding transcription factor 2) (part 4 of 8)

Organism: Homo sapiens
Source: GTRD 20.06
Method: at least one ChIP-seq meta-cluster of the factor in the promoter, -1000 to +100 bp from the transcription start site

Bound genes, continued:
ENSG00000258658, ENSG00000258671, ENSG00000258677, ENSG00000258689, ENSG00000258704, ENSG00000258728, ENSG00000258740, ENSG00000258741, ENSG00000258754, ENSG00000258759, ENSG00000258777, ENSG00000258785, ENSG00000258790, ENSG00000258802, ENSG00000258805, ENSG00000258881, ENSG00000258924, ENSG00000258956, ENSG00000258957, ENSG00000258959, ENSG00000258967, ENSG00000258982, ENSG00000258990, ENSG00000258999, ENSG00000259003,
ENSG00000259010, ENSG00000259031, ENSG00000259053, ENSG00000259059, ENSG00000259060, ENSG00000259066, ENSG00000259080, ENSG00000259088, ENSG00000259098, ENSG00000259115, ENSG00000259130, ENSG00000259132, ENSG00000259144, ENSG00000259164, ENSG00000259171, ENSG00000259205, ENSG00000259215, ENSG00000259238, ENSG00000259242, ENSG00000259246, ENSG00000259251, ENSG00000259275, ENSG00000259319, ENSG00000259338, ENSG00000259341,
ENSG00000259346, ENSG00000259347, ENSG00000259349, ENSG00000259353, ENSG00000259354, ENSG00000259363, ENSG00000259375, ENSG00000259404, ENSG00000259405, ENSG00000259409, ENSG00000259421, ENSG00000259424, ENSG00000259441, ENSG00000259461, ENSG00000259464, ENSG00000259467, ENSG00000259475, ENSG00000259493, ENSG00000259515, ENSG00000259522, ENSG00000259531, ENSG00000259557, ENSG00000259577, ENSG00000259585, ENSG00000259592,
ENSG00000259595, ENSG00000259603, ENSG00000259609, ENSG00000259641, ENSG00000259657, ENSG00000259685, ENSG00000259687, ENSG00000259700, ENSG00000259707, ENSG00000259709, ENSG00000259712, ENSG00000259717, ENSG00000259725, ENSG00000259738, ENSG00000259747, ENSG00000259753, ENSG00000259755, ENSG00000259784, ENSG00000259788, ENSG00000259826, ENSG00000259827, ENSG00000259843, ENSG00000259863, ENSG00000259867, ENSG00000259910,
ENSG00000259917, ENSG00000259923, ENSG00000259934, ENSG00000259943, ENSG00000259983, ENSG00000259996, ENSG00000260000, ENSG00000260005, ENSG00000260007, ENSG00000260018, ENSG00000260036, ENSG00000260081, ENSG00000260082, ENSG00000260093, ENSG00000260101, ENSG00000260148, ENSG00000260156, ENSG00000260165, ENSG00000260170, ENSG00000260213, ENSG00000260219, ENSG00000260233, ENSG00000260249, ENSG00000260281, ENSG00000260282,
ENSG00000260285, ENSG00000260340, ENSG00000260342, ENSG00000260347, ENSG00000260352, ENSG00000260382, ENSG00000260403, ENSG00000260404, ENSG00000260411, ENSG00000260430, ENSG00000260445, ENSG00000260451, ENSG00000260475, ENSG00000260488, ENSG00000260493, ENSG00000260497, ENSG00000260498, ENSG00000260519, ENSG00000260526, ENSG00000260537, ENSG00000260549, ENSG00000260565, ENSG00000260572, ENSG00000260608, ENSG00000260641,
ENSG00000260657, ENSG00000260668, ENSG00000260669, ENSG00000260702, ENSG00000260714, ENSG00000260729, ENSG00000260735, ENSG00000260742, ENSG00000260778, ENSG00000260782, ENSG00000260803, ENSG00000260806, ENSG00000260812, ENSG00000260861, ENSG00000260874, ENSG00000260882, ENSG00000260889, ENSG00000260892, ENSG00000260899, ENSG00000260900, ENSG00000260908, ENSG00000260914, ENSG00000260927, ENSG00000260944, ENSG00000260991,
ENSG00000260992, ENSG00000261002, ENSG00000261017, ENSG00000261029, ENSG00000261067, ENSG00000261071, ENSG00000261130, ENSG00000261147, ENSG00000261197, ENSG00000261202, ENSG00000261215, ENSG00000261220, ENSG00000261233, ENSG00000261239, ENSG00000261242, ENSG00000261259, ENSG00000261263, ENSG00000261333, ENSG00000261348, ENSG00000261349, ENSG00000261395, ENSG00000261416, ENSG00000261420, ENSG00000261423, ENSG00000261427,
ENSG00000261431, ENSG00000261437, ENSG00000261439, ENSG00000261459, ENSG00000261461, ENSG00000261485, ENSG00000261487, ENSG00000261514, ENSG00000261553, ENSG00000261559, ENSG00000261575, ENSG00000261595, ENSG00000261606, ENSG00000261608, ENSG00000261614, ENSG00000261647, ENSG00000261717, ENSG00000261719, ENSG00000261727, ENSG00000261793, ENSG00000261804, ENSG00000261832, ENSG00000261884, ENSG00000261886, ENSG00000262001,
ENSG00000262097, ENSG00000262099, ENSG00000262147, ENSG00000262222, ENSG00000262304, ENSG00000262352, ENSG00000262402, ENSG00000262481, ENSG00000262583, ENSG00000262587, ENSG00000262633, ENSG00000262660, ENSG00000262670, ENSG00000262678, ENSG00000262692, ENSG00000262703, ENSG00000262708, ENSG00000262728, ENSG00000262879, ENSG00000262903, ENSG00000262920, ENSG00000263013, ENSG00000263020, ENSG00000263063, ENSG00000263125,
ENSG00000263212, ENSG00000263219, ENSG00000263293, ENSG00000263307, ENSG00000263345, ENSG00000263366, ENSG00000263370, ENSG00000263551, ENSG00000263620, ENSG00000263627, ENSG00000263709, ENSG00000263748, ENSG00000263809, ENSG00000263884, ENSG00000263917, ENSG00000263934, ENSG00000263958, ENSG00000264070, ENSG00000264145, ENSG00000264148, ENSG00000264187, ENSG00000264300, ENSG00000264443, ENSG00000264527, ENSG00000264538,
ENSG00000264570, ENSG00000264659, ENSG00000264668, ENSG00000264714, ENSG00000264772, ENSG00000264860, ENSG00000264920, ENSG00000264943, ENSG00000264970, ENSG00000265008, ENSG00000265015, ENSG00000265028, ENSG00000265099, ENSG00000265136, ENSG00000265168, ENSG00000265179, ENSG00000265257, ENSG00000265316, ENSG00000265342, ENSG00000265451, ENSG00000265574, ENSG00000265690, ENSG00000265743, ENSG00000265794, ENSG00000265818,
ENSG00000265888, ENSG00000265897, ENSG00000265916, ENSG00000265982, ENSG00000266013, ENSG00000266036, ENSG00000266120, ENSG00000266149, ENSG00000266202, ENSG00000266256, ENSG00000266302, ENSG00000266364, ENSG00000266441, ENSG00000266673, ENSG00000266718, ENSG00000266865, ENSG00000266885, ENSG00000266904, ENSG00000266913, ENSG00000266929, ENSG00000266933, ENSG00000266950, ENSG00000266959, ENSG00000266969, ENSG00000266981,
ENSG00000266994, ENSG00000267001, ENSG00000267046, ENSG00000267059, ENSG00000267110, ENSG00000267120, ENSG00000267121, ENSG00000267125, ENSG00000267147, ENSG00000267153, ENSG00000267157, ENSG00000267174, ENSG00000267179, ENSG00000267185, ENSG00000267188, ENSG00000267220, ENSG00000267227, ENSG00000267228, ENSG00000267239, ENSG00000267261, ENSG00000267265, ENSG00000267268, ENSG00000267278, ENSG00000267280, ENSG00000267282,
ENSG00000267303, ENSG00000267312, ENSG00000267314, ENSG00000267321, ENSG00000267322, ENSG00000267334, ENSG00000267336, ENSG00000267348, ENSG00000267352, ENSG00000267360, ENSG00000267375, ENSG00000267383, ENSG00000267385, ENSG00000267395, ENSG00000267409, ENSG00000267416, ENSG00000267418, ENSG00000267426, ENSG00000267432, ENSG00000267475, ENSG00000267477, ENSG00000267517, ENSG00000267519, ENSG00000267533, ENSG00000267552,
ENSG00000267559, ENSG00000267570, ENSG00000267581, ENSG00000267582, ENSG00000267592, ENSG00000267598, ENSG00000267604, ENSG00000267640, ENSG00000267642, ENSG00000267648, ENSG00000267661, ENSG00000267676, ENSG00000267737, ENSG00000267740, ENSG00000267750, ENSG00000267751, ENSG00000267764, ENSG00000267767, ENSG00000267799, ENSG00000267827, ENSG00000267852, ENSG00000267858, ENSG00000267895, ENSG00000267905, ENSG00000267952,
ENSG00000267986, ENSG00000267990, ENSG00000268049, ENSG00000268061, ENSG00000268083, ENSG00000268107, ENSG00000268133, ENSG00000268140, ENSG00000268148, ENSG00000268157, ENSG00000268163, ENSG00000268173, ENSG00000268187, ENSG00000268230, ENSG00000268266, ENSG00000268361, ENSG00000268364, ENSG00000268400, ENSG00000268434, ENSG00000268486, ENSG00000268510, ENSG00000268518, ENSG00000268575, ENSG00000268595, ENSG00000268643,
ENSG00000268660, ENSG00000268711, ENSG00000268723, ENSG00000268729, ENSG00000268744, ENSG00000268751, ENSG00000268758, ENSG00000268784, ENSG00000268790, ENSG00000268797, ENSG00000268804, ENSG00000268858, ENSG00000268869, ENSG00000268870, ENSG00000268889, ENSG00000268942, ENSG00000268992, ENSG00000269019, ENSG00000269038, ENSG00000269054, ENSG00000269095, ENSG00000269107, ENSG00000269139, ENSG00000269145, ENSG00000269148,
ENSG00000269179, ENSG00000269181, ENSG00000269303, ENSG00000269304, ENSG00000269307, ENSG00000269388, ENSG00000269458, ENSG00000269469, ENSG00000269471, ENSG00000269473, ENSG00000269476, ENSG00000269495, ENSG00000269514, ENSG00000269516, ENSG00000269519, ENSG00000269533, ENSG00000269547, ENSG00000269590, ENSG00000269622, ENSG00000269646, ENSG00000269737, ENSG00000269749, ENSG00000269755, ENSG00000269800, ENSG00000269859,
ENSG00000269921, ENSG00000269961, ENSG00000270024, ENSG00000270069, ENSG00000270084, ENSG00000270136, ENSG00000270149, ENSG00000270177, ENSG00000270228, ENSG00000270249, ENSG00000270257, ENSG00000270269, ENSG00000270316, ENSG00000270330, ENSG00000270344, ENSG00000270412, ENSG00000270419, ENSG00000270427, ENSG00000270504, ENSG00000270532, ENSG00000270591, ENSG00000270593, ENSG00000270598, ENSG00000270604, ENSG00000270607,
ENSG00000270610, ENSG00000270673, ENSG00000270680, ENSG00000270705, ENSG00000270745, ENSG00000270754, ENSG00000270761, ENSG00000270775, ENSG00000270788, ENSG00000270799, ENSG00000270839, ENSG00000270876, ENSG00000270889, ENSG00000270929, ENSG00000270982, ENSG00000270993, ENSG00000271002, ENSG00000271040, ENSG00000271063, ENSG00000271086, ENSG00000271099, ENSG00000271119, ENSG00000271149, ENSG00000271163, ENSG00000271173,
ENSG00000271180, ENSG00000271200, ENSG00000271278, ENSG00000271299, ENSG00000271335, ENSG00000271338, ENSG00000271340, ENSG00000271361, ENSG00000271370, ENSG00000271380, ENSG00000271443, ENSG00000271538, ENSG00000271547, ENSG00000271576, ENSG00000271581, ENSG00000271616, ENSG00000271698, ENSG00000271707, ENSG00000271711, ENSG00000271714, ENSG00000271727, ENSG00000271741, ENSG00000271784, ENSG00000271849, ENSG00000271853,
ENSG00000271855, ENSG00000271857, ENSG00000271880, ENSG00000271888, ENSG00000271938, ENSG00000271980, ENSG00000271991, ENSG00000272053, ENSG00000272057, ENSG00000272078, ENSG00000272081, ENSG00000272086, ENSG00000272104, ENSG00000272135, ENSG00000272139, ENSG00000272145, ENSG00000272146, ENSG00000272154, ENSG00000272162, ENSG00000272172, ENSG00000272192, ENSG00000272195, ENSG00000272205, ENSG00000272269, ENSG00000272273,
ENSG00000272277, ENSG00000272297, ENSG00000272384, ENSG00000272400, ENSG00000272410, ENSG00000272438, ENSG00000272459, ENSG00000272502, ENSG00000272523, ENSG00000272524, ENSG00000272525, ENSG00000272556, ENSG00000272562, ENSG00000272617, ENSG00000272645, ENSG00000272647, ENSG00000272657, ENSG00000272662, ENSG00000272663, ENSG00000272677, ENSG00000272679, ENSG00000272692, ENSG00000272693, ENSG00000272710, ENSG00000272721,
ENSG00000272734, ENSG00000272741, ENSG00000272752, ENSG00000272762, ENSG00000272772, ENSG00000272801, ENSG00000272822, ENSG00000272853, ENSG00000272869, ENSG00000272888, ENSG00000272894, ENSG00000272896, ENSG00000272916, ENSG00000272931, ENSG00000272933, ENSG00000272967, ENSG00000272969, ENSG00000272980, ENSG00000272994, ENSG00000273004, ENSG00000273009, ENSG00000273015, ENSG00000273025, ENSG00000273066, ENSG00000273106,
ENSG00000273129, ENSG00000273137, ENSG00000273154, ENSG00000273155, ENSG00000273167, ENSG00000273179, ENSG00000273184, ENSG00000273189, ENSG00000273217, ENSG00000273249, ENSG00000273269, ENSG00000273270, ENSG00000273272, ENSG00000273291, ENSG00000273297, ENSG00000273331, ENSG00000273340, ENSG00000273341, ENSG00000273345, ENSG00000273432, ENSG00000273433, ENSG00000273472, ENSG00000273485, ENSG00000273571, ENSG00000273596,
ENSG00000273654, ENSG00000273674, ENSG00000273720, ENSG00000273724, ENSG00000273734, ENSG00000273800, ENSG00000273812, ENSG00000273908, ENSG00000273961, ENSG00000273998, ENSG00000274086, ENSG00000274154, ENSG00000274167, ENSG00000274245, ENSG00000274259, ENSG00000274310, ENSG00000274322, ENSG00000274396, ENSG00000274430, ENSG00000274481, ENSG00000274547, ENSG00000274605, ENSG00000274647, ENSG00000274760, ENSG00000274775,
ENSG00000274798, ENSG00000274832, ENSG00000274864, ENSG00000274874, ENSG00000274884, ENSG00000274922, ENSG00000275054, ENSG00000275069, ENSG00000275130, ENSG00000275198, ENSG00000275294, ENSG00000275372, ENSG00000275468, ENSG00000275559, ENSG00000275613, ENSG00000275630, ENSG00000275645, ENSG00000275646, ENSG00000275674, ENSG00000275693, ENSG00000275756, ENSG00000275875, ENSG00000276048, ENSG00000276087, ENSG00000276089,
ENSG00000276116, ENSG00000276141, ENSG00000276189, ENSG00000276210, ENSG00000276412, ENSG00000276431, ENSG00000276470, ENSG00000276496, ENSG00000276528, ENSG00000276530, ENSG00000276538, ENSG00000276609, ENSG00000276670, ENSG00000276675, ENSG00000276722, ENSG00000276771, ENSG00000276784, ENSG00000276805, ENSG00000276859, ENSG00000276958, ENSG00000276991, ENSG00000277013, ENSG00000277072, ENSG00000277108, ENSG00000277112,
ENSG00000277119, ENSG00000277142, ENSG00000277199, ENSG00000277227, ENSG00000277269, ENSG00000277357, ENSG00000277427, ENSG00000277460, ENSG00000277465, ENSG00000277502, ENSG00000277511, ENSG00000277524, ENSG00000277553, ENSG00000277572, ENSG00000277598, ENSG00000277602, ENSG00000277694, ENSG00000277755, ENSG00000277782, ENSG00000277828, ENSG00000277830, ENSG00000277867, ENSG00000277878, ENSG00000277922, ENSG00000278013,
ENSG00000278050, ENSG00000278077, ENSG00000278144, ENSG00000278200, ENSG00000278330, ENSG00000278334, ENSG00000278380, ENSG00000278388, ENSG00000278400, ENSG00000278404, ENSG00000278499, ENSG00000278513, ENSG00000278531, ENSG00000278594, ENSG00000278643, ENSG00000278791, ENSG00000278822, ENSG00000278922, ENSG00000278934, ENSG00000278952, ENSG00000278957, ENSG00000278966, ENSG00000278982, ENSG00000278999, ENSG00000279014,
ENSG00000279035, ENSG00000279048, ENSG00000279057, ENSG00000279058, ENSG00000279063, ENSG00000279065, ENSG00000279073, ENSG00000279075, ENSG00000279123, ENSG00000279137, ENSG00000279140, ENSG00000279161, ENSG00000279164, ENSG00000279172, ENSG00000279174, ENSG00000279198, ENSG00000279212, ENSG00000279220, ENSG00000279222, ENSG00000279227, ENSG00000279243, ENSG00000279250, ENSG00000279257, ENSG00000279259, ENSG00000279283,
ENSG00000279296, ENSG00000279306, ENSG00000279320, ENSG00000279326, ENSG00000279329, ENSG00000279339, ENSG00000279340, ENSG00000279363, ENSG00000279369, ENSG00000279381, ENSG00000279382, ENSG00000279393, ENSG00000279396, ENSG00000279407, ENSG00000279422, ENSG00000279430, ENSG00000279444, ENSG00000279446, ENSG00000279448, ENSG00000279487, ENSG00000279491, ENSG00000279495, ENSG00000279504, ENSG00000279539, ENSG00000279568,
ENSG00000279584, ENSG00000279590, ENSG00000279591, ENSG00000279601, ENSG00000279602, ENSG00000279605, ENSG00000279609, ENSG00000279611, ENSG00000279613, ENSG00000279617, ENSG00000279619, ENSG00000279641, ENSG00000279673, ENSG00000279689, ENSG00000279691, ENSG00000279692, ENSG00000279719, ENSG00000279725, ENSG00000279741, ENSG00000279748, ENSG00000279781, ENSG00000279785, ENSG00000279791, ENSG00000279799, ENSG00000279827,
ENSG00000279840, ENSG00000279841, ENSG00000279865, ENSG00000279877, ENSG00000279879, ENSG00000279901, ENSG00000279905, ENSG00000279907, ENSG00000279908, ENSG00000279962, ENSG00000279964, ENSG00000279986, ENSG00000280020, ENSG00000280034, ENSG00000280035, ENSG00000280040, ENSG00000280042, ENSG00000280053, ENSG00000280062, ENSG00000280063, ENSG00000280087, ENSG00000280104, ENSG00000280116, ENSG00000280129, ENSG00000280132,
ENSG00000280138, ENSG00000280161, ENSG00000280168, ENSG00000280186, ENSG00000280187, ENSG00000280194, ENSG00000280211, ENSG00000280220, ENSG00000280221, ENSG00000280225, ENSG00000280233, ENSG00000280239, ENSG00000280242, ENSG00000280247, ENSG00000280248, ENSG00000280260, ENSG00000280262, ENSG00000280277, ENSG00000280302, ENSG00000280303, ENSG00000280305, ENSG00000280326, ENSG00000280331, ENSG00000280340, ENSG00000280351,
ENSG00000280367, ENSG00000280369, ENSG00000280402, ENSG00000280414, ENSG00000280417, ENSG00000280426, ENSG00000280530, ENSG00000280537, ENSG00000280571, ENSG00000280603, ENSG00000280607, ENSG00000280671, ENSG00000280675, ENSG00000280717, ENSG00000280734, ENSG00000280778, ENSG00000280836, ENSG00000280852, ENSG00000280890, ENSG00000280893, ENSG00000280987, ENSG00000281010, ENSG00000281133, ENSG00000281162, ENSG00000281273,
ENSG00000281311, ENSG00000281348, ENSG00000281359, ENSG00000281501, ENSG00000281548, ENSG00000281620, ENSG00000281880, ENSG00000281937, ENSG00000282199, ENSG00000282278, ENSG00000282413, ENSG00000282502, ENSG00000282527, ENSG00000282682, ENSG00000282718, ENSG00000282827, ENSG00000282836, ENSG00000282840, ENSG00000282864, ENSG00000282870, ENSG00000282933, ENSG00000282940, ENSG00000282988, ENSG00000282995, ENSG00000282996,
ENSG00000283010, ENSG00000283023, ENSG00000283064, ENSG00000283065, ENSG00000283117, ENSG00000283138, ENSG00000283143, ENSG00000283151, ENSG00000283182, ENSG00000283189, ENSG00000283196, ENSG00000283201, ENSG00000283208, ENSG00000283220, ENSG00000283224, ENSG00000283229, ENSG00000283233, ENSG00000283251, ENSG00000283277, ENSG00000283294, ENSG00000283299, ENSG00000283321, ENSG00000283332, ENSG00000283352, ENSG00000283403,
ENSG00000283411, ENSG00000283430, ENSG00000283440, ENSG00000283467, ENSG00000283515, ENSG00000283528, ENSG00000283529, ENSG00000283549, ENSG00000283563, ENSG00000283577, ENSG00000283580, ENSG00000283590, ENSG00000283619, ENSG00000283635, ENSG00000283663, ENSG00000283669, ENSG00000283686, ENTPD1, ENTPD1-AS1, ENTPD3, ENTPD3-AS1, ENTPD4, ENTPD5, ENTPD6, ENTPD7,
ENTPD8, ENTR1, ENTREP2, ENTREP3, ENY2, EOGT, EOLA1, EOLA1-DT, EOLA2, EOLA2-DT, EP300, EP300-AS1, EP400, EP400P1, EPAS1, EPB41, EPB41L1, EPB41L2, EPB41L3, EPB41L4A, EPB41L4A-DT, EPB41L4B, EPB41L5, EPC1, EPC1-AS1,
EPC2, EPCAM, EPCIP-AS1, EPDR1, EPG5, EPHA1, EPHA10, EPHA2, EPHA4, EPHA5, EPHA5-AS1, EPHA6, EPHA7, EPHA8, EPHB1, EPHB2, EPHB3, EPHB4, EPHB6, EPHX1, EPHX2, EPHX3, EPHX4, EPIST, EPM2A,
EPM2A-DT, EPM2AIP1, EPN1, EPN2, EPN2-AS1, EPO, EPOR, EPPK1, EPRS1, EPS15, EPS15-AS1, EPS15L1, EPS8, EPS8L1, EPS8L2, EPSTI1, ERAL1, ERAP1, ERAP2, ERBB2, ERBB4, ERBIN, ERC1, ERC2, ERCC1,
ERCC2, ERCC3, ERCC5, ERCC6, ERCC6L, ERCC6L2, ERCC6L2-AS1, ERCC8, EREG, ERF, ERG, ERG28, ERGIC1, ERGIC2, ERGIC3, ERH, ERI1, ERI2, ERI3, ERICH1, ERICH6, ERICH6-AS1, ERLEC1, ERLIN1, ERLIN2,
ERLN, ERMAP, ERMARD, ERMP1, ERN1, ERN2, ERO1A, ERO1B, ERP29, ERP44, ERRFI1, ERV3-1, ERVFRD-1, ERVK3-1, ERVMER34-1, ESAM, ESAM-AS1, ESCO1, ESCO2, ESD, ESF1, ESPL1, ESPN, ESPNL, ESR1,
ESR2, ESRP1, ESRP2, ESRRA, ESRRB, ESRRG, ESS2, ESYT1, ESYT2, ETAA1, ETF1, ETFA, ETFB, ETFBKMT, ETFDH, ETFRF1, ETFRF1P1, ETHE1, ETNK1, ETNK1-DT, ETNK2, ETNPPL, ETS1, ETS2, ETV1,
ETV2, ETV3, ETV4, ETV5, ETV6, ETV7, EVA1A, EVA1B, EVA1C, EVC2, EVI2A, EVI2B, EVI5, EVI5L, EVL, EVPL, EVPLL, EVX1, EVX1-AS, EWSAT1, EWSR1, EXD1, EXD2, EXD3, EXO1,
EXO5, EXOC1, EXOC2, EXOC3, EXOC3L2, EXOC3L4, EXOC4, EXOC5, EXOC5P1, EXOC6, EXOC6B, EXOC7, EXOC8, EXOG, EXOSC1, EXOSC2, EXOSC3, EXOSC4, EXOSC5, EXOSC6, EXOSC7, EXOSC8, EXPH5, EXT1, EXT2,
EXTL1, EXTL2, EXTL3, EXTL3-AS1, EYA1, EYA2, EYA3, EYA4, EYS, EZH1, EZH2, EZR, EZR-AS1, F10-AS1, F11R, F12, F2R, F2RL1, F2RL3, F3, F7, F8, FA2H, FAABTP, FAAH,
FAAP100, FAAP20, FAAP24, FABP3, FABP5, FABP5P3, FABP6, FADD, FADS1, FADS2, FADS3, FADS6, FAF1, FAF2, FAH, FAHD1, FAHD2A, FAHD2B, FAIM, FAIM2, FALEC, FAM107A, FAM107B, FAM110A, FAM110B,
FAM110C, FAM111A, FAM111A-DT, FAM111B, FAM114A1, FAM114A2, FAM117A, FAM117B, FAM120A, FAM120AOS, FAM120B, FAM120C, FAM124A, FAM124B, FAM131A, FAM131B, FAM131B-AS2, FAM131C, FAM133A, FAM133B, FAM135A, FAM135A-AS1, FAM13A, FAM13B, FAM13C,
FAM149A, FAM149B1, FAM149B1P1, FAM151B, FAM151B-DT, FAM153CP, FAM156A, FAM157D, FAM161A, FAM161B, FAM162A, FAM167A, FAM168A, FAM168B, FAM169A, FAM169BP, FAM171A2, FAM171B, FAM174A-DT, FAM174B, FAM174C, FAM178B, FAM181A, FAM181A-AS1, FAM181B,
FAM184A, FAM184B, FAM185A, FAM187A, FAM193A, FAM193B, FAM199X, FAM204A, FAM20A, FAM20B, FAM20C, FAM216A, FAM217B, FAM219A, FAM219B, FAM21EP, FAM220A, FAM221A, FAM221B, FAM222A, FAM222A-AS1, FAM222B, FAM227A, FAM227B, FAM228A,
FAM228B, FAM229A, FAM229B, FAM234A, FAM241A, FAM241B, FAM24B, FAM32A, FAM3A, FAM3B, FAM3C, FAM43A, FAM47E, FAM47E-STBD1, FAM50A, FAM50B, FAM53A, FAM53B, FAM76A, FAM76AP1, FAM76B, FAM78A, FAM78B, FAM81A, FAM86B1,
FAM86B2, FAM86B3P, FAM86C1P, FAM86C2P, FAM86DP, FAM86EP, FAM86FP, FAM86GP, FAM86HP, FAM86JP, FAM86KP, FAM86MP, FAM87B, FAM89A, FAM89B, FAM8A1, FAM91A1, FAM9A, FAM9B, FAM9C, FAN1, FANCA, FANCB, FANCD2, FANCD2OS,
FANCE, FANCG, FANK1, FANK1-AS1, FAR1, FAR2, FAR2P2, FAR2P3, FARP1, FARP2, FARS2, FARS2-AS2, FARSA, FAS, FASN, FASTK, FASTKD1, FASTKD2, FASTKD3, FASTKD4, FASTKD5, FAT1, FAT3, FAT4, FAU,
FAUP3, FAUP4, FAXDC2, FBF1, FBH1, FBL, FBLIM1, FBLN1, FBLN2, FBLN5, FBLN7, FBN1, FBN1-DT, FBN2, FBN3, FBP1, FBRS, FBRSL1, FBXL12, FBXL13, FBXL14, FBXL15, FBXL16, FBXL17, FBXL18,
FBXL19, FBXL19-AS1, FBXL2, FBXL20, FBXL3, FBXL4, FBXL5, FBXL6, FBXL7, FBXL8, FBXL9P, FBXO10, FBXO11, FBXO15, FBXO17, FBXO2, FBXO21, FBXO22, FBXO24, FBXO25, FBXO27, FBXO28, FBXO3, FBXO30, FBXO31,
FBXO32, FBXO33, FBXO34, FBXO34-AS1, FBXO36, FBXO38, FBXO39, FBXO4, FBXO41, FBXO42, FBXO43, FBXO44, FBXO45, FBXO46, FBXO47, FBXO48, FBXO5, FBXO6, FBXO7, FBXO8, FBXO9, FBXW11, FBXW2, FBXW4, FBXW4P1,
FBXW5, FBXW7, FBXW9, FCAMR, FCAR, FCER1G, FCF1, FCGR1A, FCGR2A, FCGRT, FCHO1, FCHSD1, FCHSD2, FCMR, FCN1, FCRLA, FCRLB, FCSK, FDFT1, FDPS, FDX1, FDX2, FDXACB1, FDXR, FECH,
FEM1A, FEM1B, FEM1C, FEN1, FENDRR, FER, FER1L4, FER1L6-AS1, FERMT1, FERMT2, FERMT3, FERRY3, FES, FEV, FEZ2, FEZF1, FEZF1-AS1, FEZF2, FFAR2, FFAR4, FGD3, FGD4, FGD5-AS1, FGD5P1, FGD6,
FGF11, FGF12, FGF12-AS2, FGF13, FGF13-AS1, FGF14, FGF14-AS2, FGF14-IT1, FGF18, FGF19, FGF2, FGF20, FGF22, FGF3, FGF9, FGFR1, FGFR1OP2, FGFR2, FGFR4, FGGY, FGR, FH, FHAD1, FHDC1, FHIP1A,
FHIP1A-DT, FHIP1B, FHIP2B, FHIT, FHL1, FHL1P1, FHL2, FHL3, FHOD1, FIBCD1, FICD, FIG4, FIGLA, FIGN, FIGNL1, FIGNL2-DT, FILIP1L, FIP1L1, FIRRM, FIS1, FITM1, FITM2, FIZ1, FKBP10, FKBP11,
FKBP14, FKBP15, FKBP1A, FKBP1B, FKBP1C, FKBP2, FKBP3, FKBP4, FKBP4P6, FKBP5, FKBP6, FKBP7, FKBP8, FKBP9, FKBPL, FKRP, FKTN, FKTN-AS1, FLAD1, FLCN, FLG-AS1, FLI1, FLII, FLJ13224, FLJ16779,
FLJ30679, FLJ33534, FLJ38576, FLNA, FLNB, FLNC, FLNC-AS1, FLOT1, FLOT2, FLRT2, FLRT2-AS1, FLT3, FLT3LG, FLT4, FLVCR1, FLVCR1-DT, FLVCR2, FLYWCH1, FLYWCH2, FMC1, FMC1-LUC7L2, FMN1, FMN2, FMNL1, FMNL1-AS1,
FMNL3, FMO4, FMO5, FMR1, FMR1-AS1, FN1, FN3K, FN3KRP, FNBP1, FNBP1L, FNBP4, FNDC1, FNDC11, FNDC3A, FNDC3B, FNDC4, FNDC5, FNIP1, FNIP2, FNTA, FNTB, FO704657.1, FOCAD, FOCAD-AS1, FOLH1,
FOLR1-AS1, FOLR3, FOLR3P1, FOS, FOSB, FOSL1, FOSL2, FOSL2-AS1, FOXA1, FOXA2, FOXA3, FOXC1, FOXC2, FOXD1, FOXD3-AS1, FOXE1, FOXF1, FOXF2, FOXG1, FOXH1, FOXI1, FOXI2, FOXJ1, FOXJ2, FOXJ3,
FOXK1, FOXK2, FOXL2NB, FOXM1, FOXN1, FOXN2, FOXN3, FOXN3-AS1, FOXN3P1, FOXN4, FOXO1, FOXO1B, FOXO3, FOXO3B, FOXO4, FOXP1, FOXP2, FOXP4, FOXP4-AS1, FOXQ1, FOXR1, FOXRED1, FOXRED2, FPGS, FPGT,
FPGT-TNNI3K, FPR1, FPR2, FPR3, FRA10AC1, FRAS1, FRAT1, FRAT2, FRG1, FRG1-DT, FRG1BP, FRG1CP, FRG1FP, FRG1HP, FRG1JP, FRMD3, FRMD3-AS1, FRMD4A, FRMD4B, FRMD5, FRMD6, FRMD6-AS1, FRMD8, FRMPD1, FRRS1,
FRRS1L, FRS3, FRY, FRZB, FSAF1, FSCN1, FSD1L, FSD2, FSIP1, FSIP2, FST, FSTL1, FSTL3, FSTL4, FTCD, FTCD-AS1, FTCDNL1, FTH1, FTH1P10, FTH1P22, FTH1P29, FTH1P6, FTHL17, FTHL18P, FTL,
FTMT, FTO, FTSJ1, FTSJ3, FTX, FUBP1, FUBP3, FUCA1, FUNDC2, FUOM, FURIN, FUS, FUT1, FUT7, FUT8, FUT9, FUZ, FXN, FXR1, FXR2, FXYD1, FXYD2, FXYD4, FXYD5, FXYD6,
FXYD6-FXYD2, FXYD7, FYB1, FYCO1, FYN, FYRD1, FYTTD1, FZD1, FZD10-AS1, FZD2, FZD4, FZD4-DT, FZD5, FZD6, FZD7, FZD8, FZD9, FZR1, G0S2, G2E3, G3BP1, G3BP2, G6PC3, G6PD, GAA,
GAB1, GAB2, GAB3, GABARAP, GABARAPL1, GABARAPL2, GABARAPL3, GABBR1, GABPA, GABPB1, GABPB2, GABRA2, GABRA4, GABRA5, GABRB1, GABRB2, GABRB3, GABRD, GABRE, GABRG3, GABRQ, GAD1, GAD2, GADD45A, GADD45B,
GADD45G, GADD45GIP1, GADL1, GAK, GAL, GAL3ST1, GAL3ST3, GAL3ST4, GALC, GALE, GALK1, GALK2, GALM, GALNS, GALNT1, GALNT10, GALNT11, GALNT12, GALNT13, GALNT14, GALNT17, GALNT18, GALNT2, GALNT3, GALNT4,
GALNT6, GALNT7-DT, GALNT9, GALNTL6, GALP, GALR1, GALR2, GALT, GAMT, GAN, GANAB, GANC, GAPDH, GAPDHS, GAPLINC, GAPT, GAPVD1, GAR1, GAR1-DT, GAREM2, GARIN1B, GARIN5A, GARNL3, GARRE1, GARS1,
GART, GAS1, GAS2, GAS2L1, GAS2L1P2, GAS2L3, GAS5, GAS6, GAS6-DT, GAS7, GASK1A, GATA2, GATA3, GATA3-AS1, GATA4, GATA5, GATA6, GATA6-AS1, GATAD1, GATAD2A, GATAD2B, GATB, GATC, GATD1, GATD1-DT
